# L-serine metabolic process

Organism: Mus musculus
Source: Gene Ontology annotations
Aspect: biological process
Evidence codes: IDA direct assay; IEA electronic annotation; IMP mutant phenotype; ISO sequence orthology; ISS sequence or structural similarity

The chemical reactions and pathways involving L-serine, the L-enantiomer of serine, i.e. (2S)-2-amino-3-hydroxypropanoic acid.

Genes annotated directly (4):
- Srr (serine racemase): acts upstream of or within, IDA PMID:10557334; IDA PMID:12021263; IDA PMID:15710237; IDA PMID:16517698; 1 more | involved in, ISO; IEA
- Agxt (alanine-glyoxylate aminotransferase): involved in, ISO
- Phgdh (3-phosphoglycerate dehydrogenase): acts upstream of or within, IMP (occurs in spinal cord) PMID:19114063
- Ndp (Norrie disease (pseudoglioma) (human)): acts upstream of or within, IMP PMID:30988181

Genes annotated directly: involved in, ISS; IEA; ISO (4):
- Shmt2 (serine hydroxymethyltransferase 2 (mitochondrial))
- Shmt1 (serine hydroxymethyltransferase 1 (soluble))
- Cbs (cystathionine beta-synthase)
- Psph (phosphoserine phosphatase)

Further genes annotated to more specific terms (3):
- Psat1 (phosphoserine aminotransferase 1)
- Sds (serine dehydratase)
- Sdsl (serine dehydratase-like)

Identifier: GO:0006563
Synonyms: L-serine metabolism
Parent terms: is a proteinogenic amino acid metabolic process
Child terms with annotated genes: L-serine biosynthetic process (4); L-serine catabolic process (6)
